microRNA set: nuclear pore outer ring (GO:0031080)
Species: Mus musculus
Database: miEAA, GO Annotations indirect mature

microRNAs (23):
mmu-miR-1192, mmu-miR-124-3p, mmu-miR-135a-5p, mmu-miR-135b-5p, mmu-miR-181a-5p, mmu-miR-3097-3p, mmu-miR-329-3p, mmu-miR-335-3p, mmu-miR-3473c, mmu-miR-3473d, mmu-miR-362-3p, mmu-miR-363-5p, mmu-miR-466i-3p, mmu-miR-495-3p, mmu-miR-501-5p, mmu-miR-5110, mmu-miR-590-3p, mmu-miR-668-3p, mmu-miR-674-5p, mmu-miR-717, mmu-miR-762, mmu-miR-7a-5p, mmu-miR-7b-5p
